Organism: Danio rerio
Source: Alliance of Genome Resources curated wild-type expression
Aspect: zebrafish anatomy

Genes expressed here (16):
- adora2aa (adenosine A2a receptor a): (Larval:Day 5, immunohistochemistry) PMID:22608007
- arxa (aristaless related homeobox a): (Pharyngula:Prim-5, RNA in situ) PMID:23244389; (Pharyngula:Prim-15, RNA in situ) PMID:23244389
- gck (glucokinase (hexokinase 4)): (Adult, expression assay) PMID:39580550
- hnf1ba (HNF1 homeobox Ba): (Pharyngula:Prim-5, RNA in situ) PMID:17217944
- il1b (interleukin 1, beta): (Hatching:Pec-fin, RT-PCR) PMID:33355143
- ins (preproinsulin): (Pharyngula:Prim-15, immunohistochemistry) PMID:21750032; (Pharyngula:Prim-15, immunohistochemistry) PMID:33449448; 39 more
- irx3a (iroquois homeobox 3a): (Segmentation:20-25 somites, RNA in situ) PMID:20080751
- isl1a (ISL LIM homeobox 1a): (Pharyngula:Prim-15, RNA in situ) PMID:23244389; (Pharyngula:Prim-5, RNA in situ) PMID:23244389
- ndufa4l2a (NDUFA4 mitochondrial complex associated like 2a): (Hatching:Long-pec, RNA in situ) PMID:32867764
- nkx6-2 (NK6 homeobox 2): (Hatching:Long-pec, RNA in situ) PMID:32867764
- pcsk2 (proprotein convertase subtilisin/kexin type 2): (Pharyngula:Prim-5, RNA in situ) PMID:28327131
- pdx1: (Larval:Day 4, RNA in situ) PMID:36659257; (Hatching:Long-pec, RNA in situ) PMID:32867764
- ppdpfb: (Pharyngula:Prim-5, RNA in situ) PMID:28327131
- septin15 (septin 15): (Larval:Day 4, immunohistochemistry) PMID:27114183
- spon1b (spondin 1b): (Pharyngula:Prim-5, RNA in situ) PMID:28327131
- ucn3l (urocortin 3, like): (Larval:Protruding-mouth, RNA in situ) PMID:28939870

Structure: pancreatic B cell
Identifier: ZFA:0009102
Synonyms: beta cell
Parent terms: is a insulin secreting cell; part of pancreatic system
